# mitotic G2 DNA damage checkpoint signaling

Organism: Nakaseomyces glabratus CBS 138
Source: Gene Ontology annotations
Aspect: biological process
Evidence codes: IEA electronic annotation

A mitotic cell cycle checkpoint that detects and negatively regulates progression through the G2/M transition of the cell cycle in response to DNA damage.

Genes annotated directly: acts upstream of or within, IEA (5):
BMH1(B) CAGL0J07216g CAGL0K11440g CAGL0C00473g CAGL0I09504g

Identifier: GO:0007095
Synonyms: G2/M transition DNA damage checkpoint; mitotic cell cycle G2/M transition DNA damage checkpoint; mitotic G2 DNA damage checkpoint; signal transduction involved in G2 DNA damage checkpoint; signal transduction involved in G2/M transition DNA damage checkpoint; signal transduction involved in mitotic G2 DNA damage checkpoint
Parent terms: is a mitotic DNA damage checkpoint signaling; is a mitotic G2/M transition checkpoint
